# oligodontia

Organism: Homo sapiens
Source: Harmonizome dataset GeneRIF Biological Term Annotations
Set type: biological term
Association: gene-biological term associations from literature-supported statements describing functions of genes
Measurement: association by literature curation

Genes (11):
- AXIN2 (axin 2)
- BMP2 (bone morphogenetic protein 2)
- BMP4 (bone morphogenetic protein 4)
- EDA (ectodysplasin A)
- EDARADD (EDAR associated via death domain)
- LTBP3 (latent transforming growth factor beta binding protein 3)
- MSX1 (msh homeobox 1)
- PAX9 (paired box 9)
- PITX2 (paired like homeodomain 2)
- SMOC2 (SPARC related modular calcium binding 2)
- WNT10A (Wnt family member 10A)
